GO term: caveola
Species: Caenorhabditis elegans
Database: Gene Ontology annotations
Description: A membrane raft that forms small pit, depression, or invagination that communicates with the outside of a cell and extends inward, indenting the cytoplasm and the cell membrane. Examples include flask-shaped invaginations of the plasma membrane in adipocytes associated with caveolin proteins, and minute pits or incuppings of the cell membrane formed during pinocytosis. Caveolae may be pinched off to form free vesicles within the cytoplasm.
Identifier: GO:0005901
Synonyms: caveolae
Parent terms: is a plasma membrane raft
Aspect: cellular component
Evidence codes: IBA biological aspect of ancestor; IEA electronic annotation; TAS traceable author statement

Genes annotated directly (3):
- cav-1 (Caveolin;Caveolin-1): located in, TAS PMID:10559886; IEA
- cav-2 (Caveolin-2): located in, TAS PMID:10559886; IEA
- T27F6.6 (Putative neutral sphingomyelinase): is active in, IBA
